GO term: Golgi-associated vesicle
Species: Sus scrofa
Database: Gene Ontology annotations
Description: Any vesicle associated with the Golgi complex and involved in mediating transport within the Golgi or between the Golgi and other parts of the cell.
Identifier: GO:0005798
Parent terms: is a cytoplasmic vesicle
Child terms with annotated genes: COPI-coated vesicle (23); trans-Golgi network transport vesicle (30); Golgi-associated vesicle membrane (44)
Aspect: cellular component
Evidence codes: IBA biological aspect of ancestor; IEA electronic annotation; ISS sequence or structural similarity

Genes annotated directly (5):
- APP (amyloid beta precursor protein): located in, IEA; ISS
- CHIC2 (cysteine rich hydrophobic domain 2): is active in, IBA | located in, IEA
- MAP6 (microtubule associated protein 6): is active in, IBA
- MAP6D1 (MAP6 domain containing 1): is active in, IBA | located in, IEA
- STK16 (serine/threonine kinase 16): part of, IEA

Genes annotated directly: located in, IEA (4):
- ADAM10 (ADAM metallopeptidase domain 10)
- AP1G2 (adaptor related protein complex 1 subunit gamma 2)
- LRRK2 (leucine rich repeat kinase 2)
- STK26 (serine/threonine kinase 26)

Further genes annotated to more specific terms (60):
A0A5G2QCF0, AFTPH, AP1B1, AP1G1, AP1M1, AP1M2, AP1S1, AP1S2, AP1S3, AP2B1, AP4B1, ARCN1, CIDEB, CLBA1, CLRN1, CLTA, CLTB, CLTC, COPA, COPB1, COPB2, COPE, COPG1, COPG2, COPZ1,
COPZ2, CSPG5, DAW1, DIPK2A, FURIN, GOPC, IGF2R, ITM2B, KDELR1, KDELR2, KDELR3, PACS1, PACSIN1, RAB12, RAB13, RAB26, RAB27B, RAB8A, RAB8B, RASSF9, SCYL1, SLC18A3, SLC2A4, SPPL2A, SPPL2B,
SPPL2C, SPPL3, SYNRG, TMED10, TMED3, TMED7, VMA12, VMA22, ZDHHC13, ZDHHC17
